Organism: Homo sapiens
Source: KEA3, ARCHS4.coexp library
Content: genes co-expressed with the kinase across public RNA-seq samples

Co-expressed genes (300):
ABCD1, ABHD17A, ABTB2, ACOD1, ACSL1, ADAM8, ADGRE5, ADORA2A, AMPD3, ANAPC2, ANXA11, AP5B1, AP5Z1, APH1A, AQP9, ARAP1, ARHGAP4, ARHGEF2, ARID5A, ARL8A, ARRB2, ATP6V0C, ATXN2L, B4GALT5, BATF,
BATF2, BCL2A1, BCL3, BHLHE40, C5AR1, CAPG, CAPN15, CCR1, CCR5, CD274, CD4, CD40, CD68, CD80, CD83, CDC37, CEBPB, CHMP4B, CLASRP, CLCN7, CORO7, CREG1, CSK, CSNK1D, CSNK1G2,
CSRNP1, CTDP1, CTSD, CTSZ, CXCL3, CYBA, CYTH1, DCAF15, DHX58, DNM2, DOT1L, DPP7, DRAM1, DTX2, DUSP5, EFHD2, EHBP1L1, EHD1, EHD4, ELF4, ELK1, ELL, EMILIN2, EML3, ERF,
ETS2, FBRS, FCGRT, FERMT3, FMNL1, FOSL2, FTH1, FURIN, GADD45B, GAK, GBP2, GMIP, GNA15, GNAI2, GNB2, GPR132, GPR84, GRAMD1A, GRINA, GRK2, GRK6, GRN, HCK, HDAC10, HELZ2,
HLA-A, HLA-B, HLX, HSF1, ICAM1, IER3, IER5, IFI30, IFIH1, IFNGR2, IL10RA, IL15RA, IL1B, IL1RN, IL27, IL4I1, IL4R, IL6R, IMPDH1, INSIG1, IRAK1, IRAK2, IRF1, IRF5, IRF7,
ISY1-RAB43, ITGB2, JUNB, KCNN4, KCNQ1, KDM5C, KDM6B, KLF16, KMT2B, LAMP1, LAPTM5, LCP2, LGALS9, LILRA3, LILRB1, LILRB2, LILRB3, LILRB4, LITAF, LMF2, LYN, MAFG, MAFK, MAN2B1, MAP2K3,
MAP3K11, MAPKAPK2, MCL1, MED15, MEF2D, METRNL, MGAT1, MKNK2, MLLT6, MOGS, MSC, MVP, MYO1G, MYO9B, NCF1C, NCF2, NECTIN2, NFATC1, NFKB2, NFKBIA, NFKBIB, NFKBIE, NINJ1, NIPAL4, NOP53,
NR1H2, NUCB1, OGFR, OSCAR, PARP10, PARP12, PER1, PFKFB3, PGAP6, PHRF1, PIK3AP1, PIK3R5, PILRA, PKN1, PLAUR, PLEK, PLEKHM2, PLEKHO1, PLEKHO2, PML, PNRC1, PPAN-P2RY11, PPIF, PPP1R12C, PPP1R15A,
PPP1R18, PPP6R1, PPTC7, PRKCD, PSAP, PTGS2, PTPN1, PTPN6, RAB35, RAB5C, RAB7B, RAPGEF1, RARA, RASSF5, RAVER1, RELB, RELT, REXO1, RHOG, RIN3, RNF19B, RPS6KA1, SBF1, SBNO2, SCAF1,
SDF4, SEPTIN9, SF1, SH3BP1, SHKBP1, SIGLEC1, SIPA1, SIRPA, SLAMF1, SLAMF7, SLC15A3, SLC16A3, SLC2A6, SLC43A2, SLC43A3, SNX9, SOCS1, SOCS3, SOD2, SPHK1, SPI1, SPSB1, SQOR, SRC, STAB1,
STAT5A, STAT6, STK10, STK11, STK40, STX11, SYNGR2, SZRD1, TAP1, TCIRG1, TELO2, TFE3, TGFB1, TICAM1, TLNRD1, TLR2, TMEM259, TNF, TNFAIP2, TNFAIP3, TNFRSF14, TNFRSF1B, TNFSF9, TNIP1, TNIP3,
TOM1, TPRA1, TRABD, TRAF1, TRAF3, TRIM25, TRIP10, TYK2, TYMP, TYROBP, UBALD2, UNC93B1, UPF1, USF2, USP12, VASP, VPS37C, XAB2, ZBTB7B, ZC3H12A, ZFP36, ZNF316, ZNF598, ZNF787, ZNF865

Kinase: PIM3 (Pim-3 proto-oncogene, serine/threonine kinase)
